Organism: Homo sapiens
Source: GTRD 20.06 (part 2 of 5)
Method: at least one ChIP-seq meta-cluster of the factor in the promoter, -1000 to +100 bp from the transcription start site

Bound genes, continued:
STK35, DCTN3, NOLC1, B3GALT4, MEOX1, VSTM2B, ARRDC2, ZNF181, FBXO38, RNH1, ENSG00000258082, ADGRL2, ENSG00000229497, SLC27A3, SLC39A13, ZNF740, ZNF75D, NLGN2, PRIM1, ARSA, LEKR1, LHX4, CELF1, ENSG00000265028, RAB1B,
ENSG00000224040, BCAR3, ENSG00000279840, ENSG00000232046, GAR1, SLC25A22, GTF2I, MAP1B, ZNF782, RNPEP, CBX2, TMEM18, PAFAH1B1, PELI2, SALL2, GNG10, SLC25A45, SIX1, PLCXD2, ZGPAT, CCDC62, TRIM38, OGFOD1, MED7, C4orf51,
MCTS1, ZNF862, MDH1, MBTPS1, ENSG00000254779, UBE2A, OAF, ANKRD17, SRGAP2B, BAG3, OSMR, TARS3, CERS2, ENSG00000258017, CSPP1, UNC5C, ALDOC, MEAF6, MACROH2A1, MOGS, EVA1B, GTF2A2, HAPSTR1, TRIM15, MLX,
H2AC11, FAM174C, ENSG00000226435, LOC105369728, CIC, ABTB1, KCNV1, DDN, ENSG00000254314, TTC36-AS1, TMC7, PSMA1, NLGN1, KIF26B, NSD1, FBXO48, TUBA4B, NAGA, MIR449C, COX6B1, DHRS4L1, SCAMP2, ENSG00000254791, WDR12, ARHGAP31,
TAF11, SLC9A5, AL513211.1, KCNB2, MAP2, FANCA, PARP9, SYNGR4, ATPAF2, MEGF8, ENSG00000214265, TUBGCP3, SCYL3, H1-3, FBRSL1, AL450992.1, MIR3143, TRIP6, TRIM52, KLHL17, AL080276.2, RBMS3-AS3, CNIH1, CAT, THAP12,
ENSG00000235058, AP001363.2, ACSS1, C21orf58, FGR, ATAD1, NECTIN4, KCNA1, PLD1, TERB2, ADAR, LRP3, KANSL1L, IRX6, AP001107.5, NOC4L, SVOP, CIBAR1-DT, MCM3, SEMA4C, CBX4, TASL, SBNO1-AS1, LAPTM4B, SKA1,
ADCK5, WDR37, SLC1A5, LINC01011, TMEM191C, PIK3R3, MCAT, ENSG00000206828, GTF3C2, ENSG00000235159, AC024267.3, CAST, NT5C2, HNRNPDL, DHDH, ENSG00000213003, OLAH, AC117394.2, SSRP1, DDX39A, TLCD3B, SSBP4, ARHGAP19, LZTFL1, IRX3,
MUCL1, CCSAP, SCN3B, TLE3, RCN1, ENSG00000229228, PHF12, TBC1D32, CCAR1, MIR6090, ARHGAP22, LOC105371712, WAC, AC087752.3, KIAA1586, AC026688.2, AC009812.1, AC127002.2, VANGL1, OSGIN2, SOX2, STARD3, FLI1, GIPR, MYL12A,
FAM76B, AC078909.1, ENSG00000254363, HUWE1, AC006449.1, TM6SF1, PRKAB1, PARP14, OGG1, AL669970.2, HEY2, NMUR2, PCYOX1, RPL36A, AP000755.2, ENSG00000240790, LINC02983, TNFRSF14, PRR11, PDE4D-AS1, INTS13, RBM14-RBM4, SOX9, CRELD2, ARPC5,
PIP5K1B, TMC4, GAMT, HOXC13-AS, EXOC1, ABHD14A, BLOC1S3, MIR6768, AL360268.1, ENSG00000272647, C9orf43, SYT3, AL357033.3, AL136982.7, H4C8, FBXL6, PSMG4, MOXD1, SHC4, PC, TMEM134, ARHGEF16, AGO2, OCEL1, PRPF4,
MYO19, MCF2L2, GTF2IP12, TBC1D9B, MYCBP2, URM1, AC007950.2, THOC6, ERBB4, TSEN34, TAPT1-AS1, DDX52, TMED1, NCK1, LINC00665, CDKN2AIP, ENSG00000165121, ENSG00000282996, USP3-AS1, PLEKHA5, RHOBTB3, DPY19L2P4, MRPL46, ARL13B, FOXN2,
ALG12, AC009163.7, ZCCHC24, PAF1, AKT1S1, PIGW, PRC1, RGL2, ABLIM1, NTNG2, ANKRD42-DT, SLC25A21, PPFIBP2, CAND1, DOCK9, RAD54L, ENSG00000244879, IMP3, AGFG1, ENSG00000272269, INAFM1, PIK3CA-DT, HAVCR2, SERINC5, PRSS23,
DAP3, DNAJB12, ENSG00000237499, FLII, ENSG00000228757, RIPOR2, GET4, ENSG00000239443, ARID4B, STIL, RASL11B, KCNJ5-AS1, MAHAC, FEN1, CTDSPL2, ENSG00000247699, FAM89A, IDH3G, S100A3, UFSP1, SCFD1, AL135786.2, LMO1, CYB5D2, CPEB1,
PRORP, PSMA2P3, MYLIP, AL390037.1, MS4A14, REV3L, ENSG00000271938, ADPRHL1, PTMA, DCAF8, CTTNBP2NL, FBXL17, STAT5A, PDLIM7, RAB5A, EIF2AK4, LMOD1, ENSG00000225813, RGS16, SELENOH, BAZ1B, MEF2C, GPRASP3, EFNA2, FZD6,
PTPRS, IGHV1-17, SMIM32, HACD3, CCDC7, AC007405.2, CBX3P2, PDE11A, ZBTB21, ATP1B1, AC125494.1, RASD2, HYI-AS1, NFATC4, MED28, NRP2, AL353771.1, SLC4A2, ENSG00000217801, ENSG00000271200, ADAMTS6, CENPB, TYRP1, UBA52, CAV2-DT,
ENSG00000279901, KCNK12, LIMD2, ZNF445, BICRAL, CKLF, INAVA, TTC5, ENSG00000260219, ADHFE1, MC3R, RPS19BP1, TCP11L1, MIR577, GSS, ANKRD13A, MX2, ENSG00000237786, AK4, ATOX1, MCRIP1, SPC25, KLRG1, RPS20P28, ENSG00000230091,
C1orf216, RIT1, AC074194.1, MTA1-DT, DLG4, DHH, C2CD5, ENSG00000223635, KIAA1549, ZFP36L2, GPR83, WHR1, FAM169A, STT3A-AS1, ZFYVE16, ZNF470-DT, GATM, MIOS, GNB5, KTI12, VPS33B, CRY2, LOC105372253, QPRT, LPP-AS2,
ENSG00000235944, EPS8, RING1, VIRMA, LINC01779, ACVRL1, EIF2S2, LINC01252, PDCD4, ENSG00000271278, ENSG00000273179, AC007375.3, LOC124900339, HIBCH, DDX49, PPARA, GULP1, PARP6, FASTK, MRPS22, PRKCQ, MTURN, MROH6, DVL3, POLD3,
CDHR5, PEG10, ENSG00000250519, PRR14, CR392039.4, LINC01132, ENSG00000212717, ABCA17P, LOXL1-AS1, MIR9-3HG, SLC35C1, TIMM10B, AC092944.1, STX5-DT, KCTD13, POLG-DT, AC010654.1, LINC00303, ENSG00000203804, PRRC2C, KIRREL1, FAM114A2, AL139288.1, LYPLA2, CDCP1,
TECPR2, BUD13-DT, SLC14A2, PRKAA2, ADGRA2, AC009831.3, MTA1, PRKD2, SLFN12L, WNT5B, WDR62, RBM24, TSTD2, KCNH5, NSUN4, RNF138, ENSG00000272523, DIS3L, DSP, AL138767.1, PLEKHG5, SLC6A12, MYL6B-AS1, NCKAP1, SPX,
TRIM67, RFX3, ENSG00000279340, FMN2, TMEM248, AC010980.1, SLC8A3, SLCO4C1, VPS50, CNN2, PPP1R14B, ENSG00000274551, TEDC1, CILP, PCSK5, YJU2, CNNM2, LINC00364, MRPL20, PSD, ENSG00000164053, NCF2, AL008635.1, SREK1, USP9X,
ENSG00000249216, PCOLCE, MLH1, IRAG1-AS1, C1RL-AS1, ENSG00000269054, MIMS1, FEM1B, FAHD2A, AL109811.4, CXCL2, HAUS2, ANKRD13C-DT, CFAP61, ENSG00000229970, VPS4B, TTC29, RNVU1-21, LINC01152, WDR26, SAMSN1, ENSG00000251445, FREM2, PRSS59P, ERC1,
RNA5SP482, CACNA2D1, DTD1, ABHD17B, SGPP1, AC068987.2, KHDC1, ETV6, RNU11, ENSG00000260469, INPP1, AF111167.1, CD44, RASAL2, TMEM191A, HERPUD1, RNFT1, FURIN, CFAP210, HUNK, ENSG00000267261, KANK1, ZMYM1, MTFR1L, ZZZ3,
YRDC, EXOC2, RNVU1-27, MIR1322, HSPBAP1, ARHGDIA, ENSG00000233720, GSTCD, SUPT5H, CCDC30, PIP4K2B, ENO2, POM121, ACLY, LCMT1-AS1, UBE2V2, CHST8, LARS1, KDM5B, MITF, KIF13B, SMC3, NEUROG2-AS1, AC004839.2, RAP2C,
GPATCH3, PMVK, ARPC5L, ZSCAN9, NMT1, YIF1B, PPP1CA, SPIB, ARID5A, AURKB, GTF2H3, ENSG00000278918, RPL21P103, DPF3, SPINK13, KISS1R, IQANK1, KCNAB1, AC002368.1, TP53TG1, JAG1, ST3GAL1, SEPTIN7, FHOD3, CD44-DT,
ZBTB1, PDGFB, RSBN1L, MTERF2, CLIP2, H2AZ2, C3orf70, RNU6-563P, TIGD4, WDR36, PRUNE2, AC005606.2, FRS3, UBE2B, ENSG00000273297, RUSC1, DDX39B-AS1, SCN4B, USP32, CNEP1R1, SEC24D, MMACHC, LYL1, EMP2, ZBED3-AS1,
ENSG00000214826, OSBP2, MAP4K1-AS1, BAX, TMBIM1, ENSG00000215478, MIR3681HG, SLC27A1, ENSG00000261431, IDE, ZNF84-DT, CEP192, MIR4456, GGN, WBP1, E2F3, GLTPD2, LINC01258, LHFPL2, CACNA1F, CSRNP2, KLC2, AL136131.3, ENSG00000277524, SYNPO,
CRTC2, TPD52L2, NOCT, DHDDS, MAMDC2-AS1, PLOD1, MUTYH, FHIT, PRXL2C, TRMT61A, POLR3G, EIF3A, ISG20, FAM81A, ZNF256, AL109976.1, PHF13, LRRC27, C19orf47, CHML, UBE2Q2, ISCA1, PPP2R1A, AC010504.1, SPTY2D1,
AMMECR1L, C1orf174, AL365273.1, HOXD8, GPR137, PJA1, BLOC1S6, MIR150, AC010761.5, AL118558.3, ENSG00000205794, DGKE, KLHDC8B, CIART, CTNND2, NAA35, LOC127814295, OAZ3, PANO1, SCGB1D2, FBRS, SDC2, AC015795.1, AC004257.1, ENSG00000234548,
DNAJC18, CARS1, KDM2A, MT-ND6, RNVU1-28, IRF7, HOXB9, NOXA1, CCDC88B, HM13, WARS1, FNDC5, MTMR9, ZBTB4, ENSG00000279257, ENSG00000257718, LOC124900192, PRCD, LINC01273, ASXL2, FBXL15, DENND6A-DT, TEKTIP1, S100A4, RALYL,
TLE4, LCORL, FAM221B, C1orf220, RPS15A, ARHGAP44-AS1, TTLL13, CEP43, TAOK2, AC019131.1, ZNF688, AC026691.1, PRDM8, ZNF786, GALNT4, MRTFA, SNORD104, ENSG00000249209, ENSG00000227227, AC084211.1, LAYN, AC106789.1, ANKRD49, ENSG00000250299, CELA3A,
ZHX3, ASXL3, ZC3H11A, TTC39A, ZC3HC1, ETV5, SCNN1G, PRKD3, ZNF214, ENSG00000273184, PTPA, P3H4, RIBC1, SGK1, DDI2, AC105137.2, PACSIN2, BUD13, TIPRL, ADGRE2, C3orf52, OXSM, SNHG7, ZNF669, SUGT1-DT,
PPP1R3D, GAS1, HDAC1, PPT2-EGFL8, SUGP1, RUSC1-AS1, EWSAT1, RBM22, TCAP, CD82, SLC75A1, ENSG00000267321, RALGAPB, PCSK1, THBD, NPHP3, AFG2A, TPRA1, ARHGEF3, TMPRSS3, BMAL1, ZNF443, UNC45A, LBH, TM7SF3,
FCHO1, CCDC85A, KIF1A, DNAJC6, SNRPD2, ENSG00000249996, USP27X, LPGAT1, CXCR3, AC073896.5, MIR378D2HG, ZNF696, MYCN, SF3B5, APRT, ZNF71, ATP1B3, MRPS30, OSBP, ENSG00000267519, TNFSF13, HDAC4-AS1, S100A16, STK36, PDGFA-DT,
RHOB, CNIH3, SP9, ZNF629, MED10, ARFRP1, MIR2113HG, FBXO42, HSD17B7P2, RNA5SP481, CASP9, ARHGAP44, TIMM23, SPRYD7, RAB7A, LBX1-AS1, DNASE1L3, ADAM11, MRM3, ENSG00000224311, UBE2N, MAIP1, MRPL34, CORO2A, BSN,
GALNT7-DT, PPP1R9B, TMEM184B, SNHG32, BNC2-AS1, MCCC2, MEIS2, C11orf24, ENSG00000250231, RBPJ, MDGA1, SNRNP48, FGF13-AS1, CLPX, FIS1, NUBP1, MSTO1, DDX27, NDUFB8, ADAMTS16-DT, SLC31A1, TRRAP, ENSG00000273062, LRRK1, LINC02433,
SYTL4, SLC30A5, GRK3-AS1, SLCO3A1, SDHAP2, ENSG00000279699, CFAP97, TIPE1, MT-TS2, CUX1, AC006449.2, SLCO2A1, AL162713.1, MGAT1, GAREM1, TM2D1, ENSG00000231856, EIF2B2, CYFIP1, NUTM2A-AS1, QRSL1, KMT2B, ENSG00000250622, LRIG2-DT, CCNI,
SLC9A2, TNFRSF19, OXCT1, ENSG00000232445, CCNH, ZNF711, ZMIZ2, ARF5, USP2, ENSG00000261884, NIPAL2, COL18A1, ENSG00000123447, AMPH, CALM2, AC073050.1, SLC18A3, GON4L, NECAB3, CNOT10, SYNCRIP, KIR3DX1, ALDH5A1, ZPBP2, MBNL2,
TFPI2, ENSG00000247324, LYRM1, ATG3, FADS1, ENSG00000273009, NHLRC2, EPC1-AS1, MRNIP, SCFD2, RHPN2, SLBP, AP003174.1, TMT1B, CCT6B, NALT1, CCDC106, SLC35B2, ENSG00000269800, ENSG00000223935, PARM1, SEMA6D, AP4B1, GTF2H1, DOP1B,
ENSG00000259300, LAMP2, EFCAB7, STAP1, TBP, CRIP1, CXCL1, GAPVD1, BAIAP2-DT, RCN2, CCS, LRRC32, PPWD1, RMC1, ELAVL2, AC022509.4, NRN1L, LIG3, AC095057.2, CDC40, RB1CC1, TMT1A, GAS2L1, RBMX, PTPN4,
TFAP4, ENSG00000265451, P3H1, UNC5B-AS1, POLR3B, DMPK, UTS2B, GTF2F1, PLSCR3, PALMD, GALNT2, ENSG00000277752, ENSG00000240063, ENSG00000232412, TRPS1, RAD17, SNORA1, ING4, CEP85, SEC24A, ANXA2R-AS1, RPAP2, GRM5, ARHGAP40, MISFA,
FIGN, OTULIN, BCLAF1, HBS1L, GRAP2, OSTF1, SOCS3, PRDX1, IWS1, CTDNEP1, CBFA2T3, SALL1, AC108142.1, PSMB9, MICAL1, SPTBN1, LTB4R, GALNT13, GCA, NECTIN2, SHMT2, LRRC28, APCDD1L, ERCC8, RAB11A,
SLC51A, DUSP16, ZNF497, AL358472.4, CLDND1, SUGCT, IGLV1-47, TRIB1, SMG6, PAICS, ENSG00000258072, VCF1, ZBTB40, ENSG00000257953, CDC25A, LOC124903398, ENSG00000228839, MIR219A1, CMTM3, GALNT14, TPBGL, ENSG00000256632, SPART, ARFGAP1, NYAP1,
MT-TL1, MYOCD, STK11IP, XYLB, UNC80, CATSPERG, PSRC1, ENSG00000234336, GALNT18, MIR6825, IGLL5, RBM20, LOC105372705, DNAH14, AP000692.2, OSBPL7, ENSG00000260101, ITPKB, MSANTD2, TRIM59, CASD1, LMO4, ENSG00000228393, TXLNG, GANC,
RPF1, SLC35B1, LRRFIP2, NEMP1, NALCN, AC006449.6, EYA1, PSME4, STARD3NL, DSE, MTATP8P1, NFYC, TRNT1, HEBP2, CCDC157, CDC42EP1, PAFAH2, GAS5, TUBB3, GRN, DPM3, CDYL, LOC105274304, ENSG00000269737, NUDT5,
TGIF1, CBLL1, JAK3, KYAT1, PTGER3, EIF2AK3, MAN1A2, MAGED1, AP1S1, AP000936.1, ELAC1, SNHG10, AC008622.2, AP001432.1, AC020910.5, MAZ, NDUFV2-AS1, FSD2, DCAF13, GREB1L-DT, LINC01611, FNBP4, CLASP2, DIRAS2, ENSG00000280040,
ITPR1, CTDSP1, NT5C3A, CAMK2D, KITLG, KCNIP2-AS1, UBE2G1, NUDT15, AL162258.2, MINDY2, PHB1, PNKP, AC008957.2, ENSG00000255835, ATP6AP2, NFIC, L3MBTL1, NT5DC2, ENSG00000237265, ENSG00000225975, GAB1, CFAP206, AKIP1, SLC10A7, ENSG00000237854,
KIFC1, ARL6IP4, TNKS, GPN3, DNAL1, RPL26L1-AS1, RSPH1, LOC100996660, CREG1, APOE, OCA2, ENSG00000225418, SERF2, C8orf33, RPS20P29, NRN1, CAB39, SELENOF, KRT10-AS1, HNRNPK, FBXL22, SMPD4, PEX3, SLC35E1, LDAF1,
ENSG00000213279, DCTN1, TLX1, LRRC7, SPAG4, ENSG00000271192, SPPL2B, RDH10, HSD17B1-AS1, MIR1915, ECI2-DT, CCNI2, MXD4, HCG25, MSRB2, CACNB3, MIR31HG, SOCS2, LCP2, JADE1, CNOT9, NPC1, ANK1, ZSCAN26, LINC01115,
MORN5, MINK1, RP2, SLC35F5, AC079447.1, AC008906.2, EPRS1, ARPIN-AP3S2, AF106564.1, HID1, NUDT3, UBAC1, PLEKHJ1, PDGFC, CYB5R5, LINC02777, ERCC1, RPP38-DT, ENSG00000261459, AGAP3, ANTXR1, CYP20A1, FBXO46, DDX46, MYPOP,
PLD5, AC021242.3, CDK8P1, VAX1, LASP1, ZFP62, ZNF397, BMP6, NDUFA1, CLN3, APH1A, LINC00870, MIF4GD, PPARGC1B, RNU5F-8P, P3H2-AS1, FOXJ1, SYNC, MIR4669, ACER2, B2M, ENSG00000105694, ENSG00000254692, RABGAP1, ENSG00000262879,
CRYZL1, AC026124.2, ZNF302, RBM23, NEIL2, ANKS1B, ENSG00000249494, PPHLN1, CUEDC1, NMT2, SCAMP1, FABP6, CEP19, PTCH2, SFXN1, CHROMR, ASH1L-AS1, MANEA, GART, DNTTIP1, TENT4A, SNCB, ETNK2, MIRLET7I, PRDM10,
TMEM107, ACTL11P, ENSG00000234967, NFKBIB, SEC13, POLR1HASP, ANKAR, INTS9, TMEM156, ENSG00000234784, ZC3H10, RANGRF, ITGB5, BRAT1, ZNF248, BTBD3, SKP2, ENSG00000228506, NOP10, PSKH2, CRYGN, TTC22, ADAM15, TEX264, ABCC10,
DKK1, FASTKD4, ENSG00000283224, SPC24, TBC1D16, CASP5, EFCAB14, NOD1, B4GALT1-AS1, ENSG00000255966, RPS6KA3, TIMM8A, ACBD7, TRD-AS1, BDNF, RASA3, ENSG00000280893, TMEM263, ADD3-AS1, NQO2, SAR1B, ZNF569, GPR161, HCG15, TMSB4X,
MINPP1, FUT4, WDR90, EMC6, GPC6-AS1, TMEM169, ZNF354A, HMGN3-AS1, ENSG00000252211, LRRC74B, FASTKD5, TSHR, RALY, ACOT9, ENSG00000239523, ENSG00000267191, GTPBP3, HSPA14, TMSB4XP4, PDE8A, LRBA, AC133550.3, TTL, ALDH2, GOLM2,
USP11, ZNF592, UBL7, CIP2A, SINHCAF, ARHGAP11B-DT, ESPNL, PRPH, RANBP1, IGSF8, PCSK4, COX8A, AC004895.1, AC093512.1, NCBP2AS2, NFYB, MMD, SIN3A, NUP155, TAF6, SLA, PDE4A, MTUS1, RGS8, LMF2,
DERL3, MSX2, ARNT, LAP3P1, SNORA50C, CDC25C, ENSG00000237620, MIR550A3, RHCE, SCN1B, RNASEK, MB, ECPAS, CDKL5, IDH1, LIMS1, CDK9, DLX3, LCMT2, AC022613.2, LINC02893, DCTD, EHMT1, LINC01990, PTBP2,
ZNF276, ANKS3, AC008735.2, QTRT2, RPS16, MMS22L, LOC124900193, DNAAF4-CCPG1, TGIF2-RAB5IF, MT-ND3, ZNF81, HMCES, GYPC, NEK9, HARBI1, SRI, ENSG00000236514, CAVIN1, CATSPERD, PNKD, HNRNPA1, SETD4, NEURL2, HLA-A, RNF130,
AF131216.4, ENSG00000279827, CABLES2, MCFD2, OTUD7B, CDK17, NDUFC1, ENSG00000269181, STYX, SSU72, ENSG00000272277, REM2, SETD2, ERMP1, DYRK3, DBX2, TEDC2-AS1, AMOTL2, ZNF146, TMEM63A, ENSG00000267059, SH2D3A, ALG11, ARHGEF19, ENSG00000261226,
ENSG00000223401, RNU6-743P, ENSG00000228485, KIF1B, RPL41P2, AL034548.1, HDAC6, DOK1, RNU12, CYB561D2, TBC1D10C, ZNF784, ZNF566, AL022157.1, ENSG00000152926, TRAF3IP3, SPAG16, SOWAHB, CCNDBP1, PLEKHA3, FOXP1, ENSG00000258048, MT-TR, DNAJC10, RCHY1,
ENSG00000224086, WNT9A, PTENP1, TRAK2, POLR2H, PALM3, MLXIP, ARHGAP4, SHISAL2B, COPS7A, SLC25A10, LRRFIP2P1, PTRH2, LINC01275, ENSG00000164616, SLC30A3, MCM9, NOD2, AC013565.3, EML6, USP35, ZBTB5, TNPO3, NOL11, SPESP1,
RHBDD3, GSTO1, ZNF417, AIRIM, ZNF608, CKAP2, AL158832.1, DSC2, NDST2, STK4-DT, CASTOR2, DLEU2, MYO18A, CROCCP2, LOXL2, OGFRL1, TRIM2, BFSP2, ENSG00000196826, AL109614.1, AC005759.1, ZDHHC22, ZNF678, ENSG00000266202, SLC61A1,
CHMP4A, ENSG00000141858, LAMA2, ELOA, LRRC14, DNM2, ZNF564, NFKBID, GLIPR2, PLA2G7, GPATCH11, RBM5, LINC01686, EIF2D, EXOSC8, MIR638, RNA5SP97, CMTR1, KRT8, RNF152, BX284668.6, AK7, FOSB, ZNF775, COPS8,
NTN4, HIRA, ENSG00000279155, MIR4470, ENSG00000259251, EMB, DNMBP-AS1, ENSG00000283208, AC145207.7, C19orf25, SLAIN2, ENSG00000260000, ABCA6, RNY4, GAD1, LINC00678, ENSG00000245750, CYP4V2, AC134349.1, ENSG00000226767, RPL7AP5, ENSG00000272502, EIF2B4, ENSG00000265460, ENSG00000224647,
PDCD6, SMC1A, ATP6V1A, SPATA2L, HMGB1P44, TM9SF1, ARHGAP9, SLC39A9, TUBA1A, PHACTR3, RPS6KA2, TRIP4, ENSG00000232352, AFG2B, ZCCHC2, MECR, AP001970.1, STAT6, STIM2, RBM39, LINC01410, ALDH1A2, ZNF703, EIF4G2, C14orf93,
HAUS3, SUGT1, AC012307.1, ENPP5, CXXC4-AS1, PGM5, FAM133A, KLHL6-AS1, DHX36, RRAGD, TMEM164, TBX1, SMYD3, EVL, SNRNP25, ENSG00000279250, ZNF517, EFNA5, RHOBTB2-AS1, ZNRF3, COXFA4L3, JOSD1, WWC1, MNT, IREB2,
TET2, RN7SL30P, C6orf58, VASH1, COLGALT1, TMEM222, ABHD15, GRID2, RNF25, ADRB1, AC010913.1, TBC1D24, CPS1, ZNF467, CDKN1B, EP400P1, PSPH, NFKB1, PRPF40B, ADAMTS9, ATP23, AC007834.1, CD81-AS1, ENSG00000272135, ACADVL,
OR10J7P, FLNB, AC016737.2, LINC01168, AC242426.3, PPP2R5B, CDR2-DT, UAP1, SKIC2, AC084757.4, PSPC1, MYD88, ENSG00000225580, NCMAP, PSMG1, RAD51D, AP000944.1, NBN, ENSG00000272205, ZFAND1, VIRMA-DT, ENSG00000259843, ENSG00000224467, CILP2, CCDC39-AS1,
RHOH, MAPK14, ISOC1, EHD1, DCAKD, STMN3, CD8A, MYBPC2, NKAPP1, ENSG00000227857, MFSD1, AC121764.1, ARK2N, TCAF1, AC084125.1, ERICH6B, ENSG00000256861, RND2, PABIR1, ALPL, LOC124900270, MAP4K5, AC021146.12, MIR23A, SUV39H2,
ASB8, HOXB8, CPT2, THRB, MYBL1, RFTN1, ITGA5, TTI2, STAG3, LINC02762, MIR3661, LOC105371734, HNRNPH3, NHEJ1, PCNA, RAB35-AS1, PTRHD1, DYNLL2-DT, DNAJC25, ENSG00000248503, ZBTB7C, TMEM62, ENSG00000280063, CCDC91, SAFB,
CACHD1, GRAMD2B, MED30, STX8, CCDC163, NDUFAF1, TMEM221, ADGRF3, FBN2, ENSG00000235501, ENSG00000240704, STARD10, BLTP1, PFKP, ENSG00000257520, ARMH3, MYO1A, LINC01775, ATF1, MLLT11, ENSG00000275945, FGD2, ENSG00000278863, LILRB3, GSR,
RAB11FIP2, PAQR3, AC090360.1, SIRT1, IER5L, EPHB4, MRPL27, MRPL28, TNFRSF1A, SLC10A4, TRAPPC10, LRFN4, NAV2, VMP1, SON, CALD1, AL357140.2, CR1, LOC124903670, ZNF675, ENSG00000279119, CCDC87, EFNB1, GNPDA1, RNU4-1,
IFI16, ZNF337, PCGF2, H3C12, IL17RC, PGLS, GALNTL5, ENSG00000232480, AFTPH, NF1, CREB5, RHEX, SPHK1, HIGD2A, EPSTI1, CGAS, SH3D19, FOXM1, RRP12, ENSG00000258571, AGTPBP1, ENSG00000257683, CST3, ADSS2, CPVL,
SLC35A3, DNAJC16, ETNK1-DT, TMEM254, COX6A1, MED13, IMP4, ZNF273, LGALS7, AC145285.3, C20orf204, C1orf52, GSN, PFKFB2, GAS6-DT, AL360182.2, HELZ, TXLNA, TUBG1, CYB5D1, OLFML2B, LINC01664, ENSG00000248884, RND1, SNX15,
TAF9, RHBDF1, IRF2-DT, AC009511.2, DALRD3, MT-TH, ENSG00000257830, SAXO5, PXMP4, LINC03234, CXADR, LRRC10B, AC005332.4, NECTIN3, ADRM1, PHYHD1, KIF14, SMG5, COX7A2, AC024267.6, ENSG00000278822, ENSG00000279048, RGP1, ENSG00000206145, ENSG00000272693,
HBEGF, SAP30, FOXN3-AS1, LOC124906140, SF1, AC024560.1, SAMD12, PSMD10, RPS9, SCN7A, BEND6, PPOX, PEX13, DRC4, ENSG00000248668, ARHGEF1, ENSG00000249421, TMEM106B, WDR19, SMAD6, UBE2J1, RXFP4, LOC388282, ADISSP, GJC1,
IL6R, FBH1, CCDC136, DHCR7-DT, LTA, TTLL6, PASK, DSTN, USPL1, ACSF3, FOXJ3, CTF1, ZSWIM9, TAP1, SNHG12, HEATR5A-DT, CISD2, ENSG00000259115, ENSG00000258790, SCARF1, H1-9P, SLC67A1-AS, MON2, AC007406.1, GPR132,
ARHGEF37, COL28A1, DHX40, MUL1, ENSG00000237945, ENSG00000273015, NXPH1, AC242988.1, CALCOCO2, ENSG00000275645, AL137802.2, SECISBP2L, PAK5, AC103591.3, FHL1, RNU7-124P, SULF2, MYO10, KCNN3, RNA5SP532, ENSG00000224579, RIN1, RGS4, SIX4, MKRN1,
ANKRD13D, ZFP64, PTGR2, ZNF284, ZNF510, LINC02418, ENSG00000280916, GARIN2, XPO5, CD72, PDS5A, ASCC3, UBASH3B, ENSG00000235214, STAU1, H2AC20, AC073508.3, RASSF5, ENSG00000227508, RNA5SP448, GOSR1, ARPC1B, PLK4, CLSPN, ATP5F1B,
CHST2, AL049796.1, KAZALD1, PPM1K-DT, LBR, PKMYT1, IFT57, CRCP, ENSG00000253477, ERP29, ENSG00000265690, CACNB1, NDUFAF7, AC130371.1, RUBCNL, ENSG00000279066, ATF7, STAG2, STK32C, PARVG, GGA1, IGSF3, ENSG00000280400, TOB2, AL157813.1,
STAT5B, ENSG00000257681, EMC3, CIITA, AC022726.2, NEK2, AKAP7, ENSG00000181222, PPP1R10, EPM2AIP1, AKAP2, ZCCHC9, LINC03034, PRH1, ZNF222, AL160291.1, BRD2, VAX2, AC010319.3, ZNF10, DNAJB13, RAB20, ADAT3, ENSG00000271119, CD1D,
NAA15, IGFBP5, RPS24, PPP5D1P, AC004908.2, ENSG00000233509, YTHDF2, PRNP, MICOS10-DT, ENSG00000231294, LINC01730, PRKAA1, AC121757.1, OSBPL3, TMEM131L, NME6, E4F1, ENSG00000142539, UBE2L3, PPID, DCLRE1B, IL27, UTP15, IPO7, BET1,
RBM43, CNIH3-AS2, TK2, LHFPL6, POLDIP3, COX6C, PCBP2, PPP1R11, PNPLA7, DIAPH2, MT-TC, EED, WNT2B, NEK7, ACOT13, FAM151B, DBNDD1, AASS, CARD10, TGDS, CNOT6, TNFSF8, ZNF473, AHCYL2, GLT8D2,
DNAJB2, EOLA1-DT, RAD50, ENSG00000229766, CDC42BPA, COL1A1, RSPRY1, UBE2R2, CYP1B1-AS1, LINC01535, DDB2, MAML1, ZMAT3, POLR3GL, KRIT1, ULBP1, ENSG00000268173, ENSG00000272710, ENSG00000279753, PYGL, RETREG2, SMG7, PTPRB, LOC105372295, LINC00957,
EBF4, MAP2K5-DT, TBL3, SP100, C1orf21-DT, SMG9, AC009560.1, AC254633.1, LEMD2, ENSG00000230612, LIG1, AL512625.2, APTR, LINC00602, KCNA5, ARHGEF11, SLC46A1, ENSG00000247735, TPR, RPL13AP5, MIR6750, NAA40, FHIP2B, ENSG00000255568, ZNF644,
ENSG00000283580, MINDY3, TCF7, PCMTD2, UFM1, EPB41, BICRA-AS2, DNAI7, H2BC7, NPEPPS, DUX4L17, NOL7, UBOX5, MPST, SLC12A5, UPP1, DENND5B, CCND2-AS1, RNU2-63P, ENSG00000258539, RPS20P17, IKBKB-DT, LINC03062, GATA6-AS1, ENSG00000227110,
CARS2, SREBF1, NANOS3, MMUT, AC012358.3, ENSG00000229204, FGF13, DUSP3, EIF2S1, ENSG00000214145, TLCD3A, CEACAM21, PSMF1, AC008667.3, MADD, ENSG00000231920, ENSG00000242759, SYNE2, IFI30, TBC1D2B, HCG27, LINC01864, GLO1, NAA30, STK17B,
SLC25A30, FAM117B, FARP1, ENSG00000276991, ELOF1, FAM114A1, NPR1, MAP3K7CL, FSTL3, SLAMF6, PRRT1, RALBP1, HSD17B14, ENSG00000227838, EPHA5-AS1, OSGEPL1-AS1, PRAG1, TMX2, TUT1, AC022916.1, SLC68A1, SLC25A25, ZNF780B, ENSG00000223458, EPS8L2,
MIR3178, HDAC7, POPDC3, PPAN, MAP9, NLRC3, CR2, VSNL1, KRT19, AL592466.1, DLG3, PIGU, ENTREP3, ENSG00000228265, EPHA5, TGS1, ZNF292, SHLD3, C16orf86, TRIM7, LYSMD3, ZC2HC1A, PCF11, WASHC4, TOM1L2,
ENSG00000229931, MEGF10, ARHGAP19-SLIT1, SNORD52, MAP3K5, MED28-DT, CD99, ARHGAP27, FSIP1, ADAMTS19, SQLE-DT, AP000894.4, C6orf120, LOC124907725, PPP1R1B, ENSG00000180071, STN1, XRCC1, GLOD4, KCNA2, PNRC2, COL8A1, SRP19, EIF4E, AC005256.1,
RBL2, MYO15B, ENSG00000255144, TTBK1, NAP1L1, USP4, ZBTB44, TIMM9, HMCN1, CRLF2, LINC02552, TMEFF2, ANKRD65, TTC28-AS1, MIA3, STXBP5, PCCB, ARHGEF28, MIR153-1, EXPH5, DUX4L18, WIF1, CIAO2B, ENSG00000164393, NEU3,
FAAP20, EDEM3, CCDC154, RANBP10, TNS2-AS1, RNF187, RNU5B-4P, KREMEN2, TXNDC5, COA1, TEF, ASNSD1, ATN1, SP3, CASS4, ENSG00000228782, KHSRP, FLRT3, C7, HACE1, GPC1, KCTD21-AS1, AC099550.1, SPRED3, LAMP1,
ADAMTS1, AC104985.1, NR1H2, KIAA1143, ENSG00000205534, AL133551.1, HMBOX1, RPS6, IL10RA, SSX2IP, ENSG00000260411, RMRP, SPAG9, ORAI3, PEBP1, MCOLN3, SCAF11, SNORA30, FANK1, AQP6, CD22, CRMP1, ENSG00000257818, SEPTIN5, ENSG00000258691,
ITFG2-AS1, NDUFS8, MIR3613, KLF7, AC064801.1, NUAK1, HLX, ENSG00000270024, COPS5, MRPL55, TBC1D20, TMEM230, PSMA3-AS1, ATF7IP, ZNF692-DT, LEF1-AS1, ENSG00000214559, FSCN1, AL359397.1, DACH1, C18orf54, BTN2A3P, REEP5, GRIN1, ENSG00000181135,
MTERF3, OBSCN, INF2, NABP1, PMS1, MYO15A, ENSG00000280367, MORN1, GSTZ1, ENSG00000163602, SEC61B, PPA2, FLT3, CECR2, ENSG00000277583, RNU6-230P, AC026726.1, AC087276.2, SUCLA2, SRPK1, ZDHHC24, DOC2A, POLR2I, DDX11-AS1, ENSG00000244300,
ATG2A, OXLD1, FAM20C, LRRC61, CYCTP, TAF1D, PCK1, IL5RA, ENSG00000248101, ENSG00000227198, ENSG00000274322, CRADD, WDR35, ENSG00000224614, CCDC57, CEP128, NSA2, ABL1, TUBB, USP31, GNA13, CTDSP2, LOC101927702, AC074286.1, ENSG00000273084,
USF2, SLC15A3, MLLT10, EEF1A1, ABCA15P, IL18RAP, AL161937.1, PPP6R2, SPPL2A, COL25A1-DT, ATXN7L2, ENSG00000258996, ARHGEF2-AS2, PAQR9, ENSG00000233487, ENSG00000255992, RBBP4, CTTN, MYO1B, LPCAT4, LOC646012, PDE9A, CPSF3, ENSG00000253924, ENSG00000267299,
PTGES3L, KIFBP, MGAT5B, FNBP1, ZNF655, MRPL37, ENSG00000241990, PARD6B, EFHC1, ICAM1, PLAA, ENSG00000266960, MIGA1, HIGD1A, SMG1P3, AL591222.1, LOC100419928, GTF2E1, NR2C2, DDX18, LUM, FAM186A, RBM28, TPBG, CDK4,
KIAA0930, RABGAP1L, TFAM, ENSG00000240875, PAQR9-AS1, TSSK3, PDE4D, SLC52A2, ILK, EBF2, MYCNOS, LOC105378289, NPM3, RRAS2, EFHD2, TRAPPC1, CHCHD4, CPAMD8, TET3, ZNF225-AS1, LDLRAP1, CSRNP3, FANCB, HMGCR, ENSG00000276229

Factor: ZNF341 (zinc finger protein 341)
